PMC7601352 F2
Homo sapiens, Enrichr library PFOCR Pathways 2023

Study: PMC7601352
Set type: genes read from a pathway figure of a published paper
Resource: https://pfocr.wikipathways.org/

Genes (52):
- TGFB1 (transforming growth factor beta 1)
- ZAP70 (zeta chain of T cell receptor associated protein kinase 70)
- FERMT3 (FERM domain containing kindlin 3)
- FOS (Fos proto-oncogene, AP-1 transcription factor subunit)
- CAPN2 (calpain 2)
- EPN1 (epsin 1)
- ACTG1 (actin gamma 1)
- SH2D2A (SH2 domain containing 2A)
- ITGA4 (integrin subunit alpha 4)
- ACTN4 (actinin alpha 4)
- ZFPM1 (zinc finger protein, FOG family member 1)
- JUN (Jun proto-oncogene, AP-1 transcription factor subunit)
- CNN2 (calponin 2)
- TPM3 (tropomyosin 3)
- DOCK2 (dedicator of cytokinesis 2)
- RPS27A (ribosomal protein S27a)
- ITGA2B (integrin subunit alpha 2b)
- UBE2E3 (ubiquitin conjugating enzyme E2 E3)
- OTUD7B (OTU deubiquitinase 7B)
- IKBKB (inhibitor of nuclear factor kappa B kinase subunit beta)
- OPTN (optineurin)
- SP2 (Sp2 transcription factor)
- ITK (IL2 inducible T cell kinase)
- JUND (JunD proto-oncogene, AP-1 transcription factor subunit)
- JUNB (JunB proto-oncogene, AP-1 transcription factor subunit)
- LCK (LCK proto-oncogene, Src family tyrosine kinase)
- NCK2 (NCK adaptor protein 2)
- ILK (integrin linked kinase)
- MDM4 (MDM4 regulator of p53)
- IFNGR1 (interferon gamma receptor 1)
- ZYX (zyxin)
- ITGA6 (integrin subunit alpha 6)
- PTPRC (protein tyrosine phosphatase receptor type C)
- USP48 (ubiquitin specific peptidase 48)
- TGFB1I1 (transforming growth factor beta 1 induced transcript 1)
- NFE2 (nuclear factor, erythroid 2)
- SPI1 (Spi-1 proto-oncogene)
- SPATA13 (spermatogenesis associated 13)
- CTNNA1 (catenin alpha 1)
- KSR1 (kinase suppressor of ras 1)
- CD247 (CD247 molecule)
- PREX1 (phosphatidylinositol-3,4,5-trisphosphate dependent Rac exchange factor 1)
- PARVB (parvin beta)
- DOK2 (docking protein 2)
- TPM2 (tropomyosin 2)
- TAL1 (TAL bHLH transcription factor 1, erythroid differentiation factor)
- YWHAG (tyrosine 3-monooxygenase/tryptophan 5-monooxygenase activation protein gamma)
- ETS1 (ETS proto-oncogene 1, transcription factor)
- MRTFA (myocardin related transcription factor A)
- GATA1 (GATA binding protein 1)
- PKN1 (protein kinase N1)
- STAT1 (signal transducer and activator of transcription 1)
